nuclear-transcribed mRNA catabolic process
Saccharomyces cerevisiae S288C, Gene Ontology annotations

The chemical reactions and pathways resulting in the breakdown of nuclear-transcribed mRNAs in eukaryotic cells.

Identifier: GO:0000956
Synonyms: nuclear mRNA breakdown; nuclear mRNA catabolism; nuclear mRNA degradation
Parent terms: is a mRNA catabolic process
Child terms with annotated genes: nuclear-transcribed mRNA catabolic process, nonsense-mediated decay (25); nuclear-transcribed mRNA catabolic process, deadenylation-dependent decay (39); nuclear-transcribed mRNA poly(A) tail shortening (15); deadenylation-dependent decapping of nuclear-transcribed mRNA (19); nuclear-transcribed mRNA catabolic process, RNase MRP-dependent (9); nuclear-transcribed mRNA catabolic process, deadenylation-independent decay (8); nuclear-transcribed mRNA catabolic process, non-stop decay (14); nuclear-transcribed mRNA catabolic process, no-go decay (9); nuclear mRNA surveillance (31); histone mRNA catabolic process (3)
Aspect: biological process
Evidence codes: IBA biological aspect of ancestor; IDA direct assay; IEA electronic annotation; IGI genetic interaction; IMP mutant phenotype; TAS traceable author statement

Genes annotated directly (27):
- SKI7 (Ski7p): involved in, IGI with DCP2 PMID:11027292; IGI with DCP1 PMID:11027292; IMP PMID:11027292; IMP PMID:11532933
- DCS1 (5'-(N(7)-methyl 5'-triphosphoguanosine)-(mRNA) diphosphatase): involved in, IDA PMID:16963086
- SKI2 (SKI complex RNA helicase subunit SKI2): involved in, IMP PMID:10611222; IDA PMID:23953113; IMP PMID:9482746
- RRP43 (exosome non-catalytic core subunit RRP43): involved in, IMP PMID:12364597
- RRP4 (exosome non-catalytic core subunit RRP4): involved in, IMP PMID:9482746; IBA
- SKI6 (exosome non-catalytic core subunit SKI6): involved in, IMP PMID:9482746
- CTH1 (putative mRNA-binding protein CTH1): involved in, IGI with TIS11 PMID:15652485; IEA
- RAI1 (decapping nuclease): involved in, IMP PMID:20802481; IBA
- SKI3 (SKI complex subunit tetratricopeptide repeat protein SKI3): involved in, IMP PMID:10611222; IDA PMID:23953113; IMP PMID:9482746; IBA
- VTS1 (Vts1p): involved in, IMP PMID:12858164; IMP PMID:16429156
- XRN1 (chromatin-binding exonuclease XRN1): involved in, IMP PMID:24119399; IEA; IBA
- RRP40 (exosome non-catalytic core subunit RRP40): involved in, IBA
- MRT4 (ribosome assembly factor MRT4): involved in, IMP PMID:10471698; IBA
- STO1 (Sto1p): involved in, IMP PMID:10733586
- DXO1 (Dxo1p): involved in, IBA
- LSM5 (RNA-binding protein LSM5): involved in, TAS PMID:15075370
- SKA1 (Ska1p): involved in, IMP PMID:31304628
- LSM7 (Sm-like protein LSM7): involved in, IMP PMID:10747033; IEA
- CSL4 (exosome non-catalytic core subunit CSL4): involved in, IGI with DCP2 PMID:11027292; IGI with DCP1 PMID:11027292; IMP PMID:11027292; IGI with DCP1 PMID:19060898; 1 more
- CBC2 (nuclear cap-binding protein subunit CBC2): involved in, IMP PMID:10733586; IBA
- TIS11 (Tis11p): involved in, IMP PMID:15652485; IEA
- RAT1 (ssRNA exonuclease RAT1): involved in, IBA
- SKI8 (SKI complex subunit WD repeat protein SKI8): involved in, IDA PMID:23953113; IMP PMID:9482746
- NAM7 (ATP-dependent RNA helicase NAM7): involved in, IMP PMID:16285926
- DCS2 (5'-(N(7)-methyl 5'-triphosphoguanosine)-(mRNA) diphosphatase): involved in, IDA PMID:16963086
- PUF3 (mRNA-binding protein PUF3): involved in, IDA PMID:16317069
- RPB7 (DNA-directed RNA polymerase II subunit RPB7): involved in, IGI with XRN1 PMID:17875743

Genes annotated directly: involved in, IEA (5):
- EDC1 (Edc1p)
- EDC2 (Edc2p)
- LSM1 (Lsm1p)
- LSM4 (U6 snRNA complex subunit LSM4)
- MOT2 (CCR4-NOT core ubiquitin-protein ligase subunit MOT2)

Complexes and other annotated entities (4):
- DCS1 decapping scavenger complex: involved in, IDA PMID:16963086
- DCS1-DCS2 regulator of decapping scavenger complex: involved in, IDA PMID:16963086
- Nuclear cap-binding complex: involved in, IMP PMID:10733586
- SKI complex: involved in, IDA PMID:23953113

Further genes annotated to more specific terms (93):
AIR1 AIR2 CAF130 CAF40 CCR4 CDC33 CDC36 CDC39 CUE2 DBP2 DCP1 DCP2 DHH1 DIS3 DOM34 EAP1 EBS1 ECM32 EDC3 ESL1 ESL2 EST1 FRE2 GBP2 HBS1
HCR1 HEL2 HRB1 HTZ1 IPK1 IRC25 JSN1 LRP1 LSM2 LSM3 LSM6 MLP1 MPP6 MRD1 MTR3 MTR4 NAB3 NGL1 NGL2 NGL3 NMD2 NMD4 NOT3 NOT5 NRD1
PAN2 PAN3 PAP2 PAT1 POP1 POP2 POP3 POP4 POP5 POP6 POP7 POP8 PRP18 PUB1 PUF2 PUF4 RMP1 RNP1 RPB4 RPP1 RRP42 RRP45 RRP46 RRP6 RRT5
SAC3 SBP1 SGN1 SIR3 SSN3 SUP35 SUS1 SWT1 THP1 TMA20 TMA22 TPA1 TRF5 TRL1 UPF3 YCL001W-B YGR122W YPL199C
